Organism: Mus musculus
Source: Alliance of Genome Resources curated wild-type expression
Aspect: anatomical structure

Genes expressed here (1):
- Mymx (myomixer, myoblast fusion factor): (TS28, western) PMID:28569755

Structure: quadratus femoris
Identifier: EMAPA:36241
Parent terms: is a gluteal muscle
